# osteoblast development

Organism: Canis lupus familiaris
Source: Gene Ontology annotations
Aspect: biological process
Evidence codes: IBA biological aspect of ancestor; IEA electronic annotation

The process whose specific outcome is the progression of an osteoblast over time, from its formation to the mature structure. Osteoblast development does not include the steps involved in committing a cranial neural crest cell or an osteoprogenitor cell to an osteoblast fate. An osteoblast is a cell that gives rise to bone.

Genes annotated directly (4):
- LIMD1 (LIM domain containing 1): involved in, IEA
- TNN (tenascin N): involved in, IEA
- ACHE (acetylcholinesterase): involved in, IEA
- PTHLH (parathyroid hormone like hormone): involved in, IBA

Identifier: GO:0002076
Parent terms: is a cell development; part of osteoblast differentiation
